# type 1 parathyroid hormone receptor binding

Organism: Rattus norvegicus
Source: Gene Ontology annotations
Aspect: molecular function
Evidence codes: IDA direct assay; IEA electronic annotation; IMP mutant phenotype; ISO sequence orthology

Binding to a type 1 parathyroid hormone receptor.

Genes annotated directly (1):
- Pth (parathyroid hormone): enables, IMP (has input Pth1r) PMID:11604398; IDA PMID:9054374; IEA; ISO

Identifier: GO:0031857
Parent terms: is a parathyroid hormone receptor binding
